Organism: Saccharomyces cerevisiae S288C
Source: Alliance of Genome Resources disease annotations
Evidence codes: IEA electronic annotation; ISS sequence or structural similarity

Associated genes (6):
- AAT1 (aspartate transaminase AAT1): implicated via orthology, IEA based on Got2 (Mmu)
- AAT2 (aspartate transaminase AAT2): implicated via orthology, IEA based on Got2 (Mmu)
- GPA1 (guanine nucleotide-binding protein subunit alpha): implicated via orthology, IEA based on goa-1 (Cel)
- IDH1 (isocitrate dehydrogenase (NAD(+)) IDH1): implicated, ISS based on IDH3B (Hsa) PMID:28058510
- IDH2 (isocitrate dehydrogenase (NAD(+)) IDH2): implicated, ISS based on IDH3B (Hsa) PMID:28058510
- MSR1 (arginine--tRNA ligase MSR1): implicated, ISS based on RARS2 (Hsa) PMID:39230874

Further genes annotated to more specific terms (41):
- AGC1 (citrin)
- AIM10 (putative proline--tRNA ligase AIM10)
- ALA1 (alanine--tRNA ligase)
- ALG13 (N-acetylglucosaminyldiphosphodolichol N-acetylglucosaminyltransferase catalytic subunit ALG13)
- APL6 (AP-3 complex subunit beta)
- ARP4 (Arp4p)
- ARP7 (Arp7p)
- ARV1 (sterol homeostasis protein ARV1)
- BNI4 (Bni4p)
- CCH1 (calcium channel protein CCH1)
- COY1 (CCAAT displacement transcription factor COY1)
- ENV9 (Env9p)
- GPA2 (guanine nucleotide-binding protein subunit alpha)
- GPI1 (phosphatidylinositol N-acetylglucosaminyltransferase)
- GPI10 (putative glycosylphosphatidylinositol-alpha 1,2 mannosyltransferase)
- GPI19 (phosphatidylinositol N-acetylglucosaminyltransferase GPI19)
- GUF1 (GTPase GUF1)
- HAM1 (nucleoside triphosphate pyrophosphohydrolase HAM1)
- INP51 (phosphoinositide 5-phosphatase INP51)
- INP52 (phosphatidylinositol-3-/phosphoinositide 5-phosphatase INP52)
- INP53 (phosphatidylinositol-3-/phosphoinositide 5-phosphatase INP53)
- MDH1 (malate dehydrogenase MDH1)
- MDH2 (malate dehydrogenase MDH2)
- MDH3 (malate dehydrogenase MDH3)
- PHO87 (SPX domain-containing inorganic phosphate transporter)
- PHO90 (SPX domain-containing inorganic phosphate transporter)
- PHO91 (Pho91p)
- PLC1 (phosphatidylinositol phospholipase C)
- RAV1 (Rav1p)
- SEC1 (Sec1p)
- SMC1 (cohesin subunit SMC1)
- SPT14 (phosphatidylinositol N-acetylglucosaminyltransferase SPT14)
- SSN3 (cyclin-dependent serine/threonine protein kinase SSN3)
- TEF1 (translation elongation factor EF-1 alpha)
- TEF2 (translation elongation factor EF-1 alpha)
- TPP1 (polynucleotide 3'-phosphatase)
- UGP1 (UTP glucose-1-phosphate uridylyltransferase)
- URA2 (bifunctional carbamoylphosphate synthetase/aspartate transcarbamylase)
- YGK3 (serine/threonine protein kinase YGK3)
- YHL012W (UTP--glucose-1-phosphate uridylyltransferase)
- YHP1 (Yhp1p)

Disease: early infantile epileptic encephalopathy
A neonatal period electroclinical syndrome that is characterized by tonic spasms and partial seizures.
Identifier: DOID:0050709
Synonyms: DEVELOPMENTAL ENCEPHALOPATHY WITH EPILEPSY; EARLY-INFANTILE DEE; early infantile epileptic encephalopathy with burst-suppression; EARLY INFANTILE EPILEPTIC ENCEPHALOPATHY WITH SUPPRESSION BURSTS
Parent terms: is a neonatal period electroclinical syndrome
Child terms with annotated genes: developmental and epileptic encephalopathy 85 (1); multiple congenital anomalies-hypotonia-seizures syndrome 2 (1); developmental and epileptic encephalopathy 55 (1); developmental and epileptic encephalopathy 39 (1); developmental and epileptic encephalopathy 38 (1); developmental and epileptic encephalopathy 50 (1); developmental and epileptic encephalopathy 62 (1); developmental and epileptic encephalopathy 11 (1); Dravet syndrome (1); developmental and epileptic encephalopathy 40 (1); developmental and epileptic encephalopathy 51 (3); developmental and epileptic encephalopathy 4 (1); developmental and epileptic encephalopathy 13 (1); developmental and epileptic encephalopathy 48 (1); developmental and epileptic encephalopathy 17 (2); developmental and epileptic encephalopathy 29 (1); developmental and epileptic encephalopathy 28 (1); developmental and epileptic encephalopathy 25 (3); microcephaly, seizures, and developmental delay (1); developmental and epileptic encephalopathy 35 (1); developmental and epileptic encephalopathy 12 (1); developmental and epileptic encephalopathy 33 (2); developmental and epileptic encephalopathy 53 (3); developmental and epileptic encephalopathy 2 (1); developmental and epileptic encephalopathy 1 (1); developmental and epileptic encephalopathy 36 (1); developmental and epileptic encephalopathy 82 (2); developmental and epileptic encephalopathy 67 (1); developmental and epileptic encephalopathy 70 (1); developmental and epileptic encephalopathy 75 (1); developmental and epileptic encephalopathy 76 (2); multiple congenital anomalies-hypotonia-seizures syndrome 4 (1); developmental and epileptic encephalopathy 80 (1); developmental and epileptic encephalopathy 81 (1); developmental and epileptic encephalopathy 83 (2); developmental and epileptic encephalopathy 87 (1)
